Organism: Homo sapiens
Source: Harmonizome dataset Pathway Commons Protein-Protein Interactions
Set type: interacting protein
Association: protein-protein associations from low-throughput or high-throughput protein-protein interaction data
Measurement: association by data aggregation

Genes (114):
- ACTA2 (actin alpha 2, smooth muscle)
- ACTG2 (actin gamma 2, smooth muscle)
- ACTN2 (actinin alpha 2)
- ACTN3 (actinin alpha 3)
- AKAP9 (A-kinase anchoring protein 9)
- CALD1 (caldesmon 1)
- CALM1 (calmodulin 1)
- CAMK2A (calcium/calmodulin dependent protein kinase II alpha)
- CAMK2B (calcium/calmodulin dependent protein kinase II beta)
- CAMK2D (calcium/calmodulin dependent protein kinase II delta)
- CAMK2G (calcium/calmodulin dependent protein kinase II gamma)
- CBL (Cbl proto-oncogene)
- CNGA1 (cyclic nucleotide gated channel subunit alpha 1)
- CNGB1 (cyclic nucleotide gated channel subunit beta 1)
- CPLX1 (complexin 1)
- DES (desmin)
- DLG4 (discs large MAGUK scaffold protein 4)
- DMD (dystrophin)
- EGFR (epidermal growth factor receptor)
- GRIN1 (glutamate ionotropic receptor NMDA type subunit 1)
- GRIN2A (glutamate ionotropic receptor NMDA type subunit 2A)
- GRIN2B (glutamate ionotropic receptor NMDA type subunit 2B)
- GRIN2C (glutamate ionotropic receptor NMDA type subunit 2C)
- GRIN2D (glutamate ionotropic receptor NMDA type subunit 2D)
- HRAS (HRas proto-oncogene, GTPase)
- ITCH (itchy E3 ubiquitin protein ligase)
- ITGA1 (integrin subunit alpha 1)
- ITGB5 (integrin subunit beta 5)
- KRAS (KRas proto-oncogene, GTPase)
- LMOD1 (leiomodin 1)
- MYBPC1 (myosin binding protein C1)
- MYBPC2 (myosin binding protein C2)
- MYBPC3 (myosin binding protein C3)
- MYH11 (myosin heavy chain 11)
- MYH3 (myosin heavy chain 3)
- MYH6 (myosin heavy chain 6)
- MYH8 (myosin heavy chain 8)
- MYL1 (myosin light chain 1)
- MYL12B (myosin light chain 12B)
- MYL2 (myosin light chain 2)
- MYL3 (myosin light chain 3)
- MYL4 (myosin light chain 4)
- MYL6 (myosin light chain 6)
- MYL6B (myosin light chain 6B)
- MYL9 (myosin light chain 9)
- NEB (nebulin)
- NEFL (neurofilament light chain)
- NFATC1 (nuclear factor of activated T cells 1)
- NFATC2 (nuclear factor of activated T cells 2)
- NFATC3 (nuclear factor of activated T cells 3)
- NRAS (NRAS proto-oncogene, GTPase)
- OS9 (OS9 endoplasmic reticulum lectin)
- PIK3CA (phosphatidylinositol-4,5-bisphosphate 3-kinase catalytic subunit alpha)
- PIK3R1 (phosphoinositide-3-kinase regulatory subunit 1)
- PLA2G4A (phospholipase A2 group IVA)
- PPFIA1 (PPFI scaffold protein A1)
- PPFIA2 (PPFI scaffold protein A2)
- PPFIA3 (PPFI scaffold protein A3)
- PPFIA4 (PPFI scaffold protein A4)
- PPP3CA (protein phosphatase 3 catalytic subunit alpha)
- PPP3CB (protein phosphatase 3 catalytic subunit beta)
- PPP3R1 (protein phosphatase 3 regulatory subunit B, alpha)
- PRKACA (protein kinase cAMP-activated catalytic subunit alpha)
- PRKCA (protein kinase C alpha)
- PRKCB (protein kinase C beta)
- PRKCD (protein kinase C delta)
- PRKCE (protein kinase C epsilon)
- PRKCZ (protein kinase C zeta)
- PXN (paxillin)
- PYGB (glycogen phosphorylase B)
- PYGL (glycogen phosphorylase L)
- PYGM (glycogen phosphorylase, muscle associated)
- RAB3A (RAB3A, member RAS oncogene family)
- RASGRF1 (Ras protein specific guanine nucleotide releasing factor 1)
- RASGRF2 (Ras protein specific guanine nucleotide releasing factor 2)
- RASGRP1 (RAS guanyl releasing protein 1)
- RASGRP2 (RAS guanyl releasing protein 2)
- RASGRP4 (RAS guanyl releasing protein 4)
- RHO (rhodopsin)
- RIMS1 (regulating synaptic membrane exocytosis 1)
- SLC17A7 (solute carrier family 17 member 7)
- SNAP25 (synaptosome associated protein 25)
- SNAPIN (SNAP associated protein)
- SORBS1 (sorbin and SH3 domain containing 1)
- SORBS3 (sorbin and SH3 domain containing 3)
- SRC (SRC proto-oncogene, non-receptor tyrosine kinase)
- STX1A (syntaxin 1A)
- STXBP1 (syntaxin binding protein 1)
- SYT1 (synaptotagmin 1)
- SYT5 (synaptotagmin 5)
- SYT9 (synaptotagmin 9)
- TCAP (titin-cap)
- TLN1 (talin 1)
- TMOD1 (tropomodulin 1)
- TNNC1 (troponin C1, slow skeletal and cardiac type)
- TNNC2 (troponin C2, fast skeletal type)
- TNNI1 (troponin I1, slow skeletal type)
- TNNI2 (troponin I2, fast skeletal type)
- TNNI3 (troponin I3, cardiac type)
- TNNT1 (troponin T1, slow skeletal type)
- TNNT2 (troponin T2, cardiac type)
- TNNT3 (troponin T3, fast skeletal type)
- TPM1 (tropomyosin 1)
- TPM2 (tropomyosin 2)
- TPM3 (tropomyosin 3)
- TPM4 (tropomyosin 4)
- TRPV2 (transient receptor potential cation channel subfamily V member 2)
- TRPV4 (transient receptor potential cation channel subfamily V member 4)
- TSPOAP1 (TSPO associated protein 1)
- TTN (titin)
- UNC13B (unc-13 homolog B)
- VAMP2 (vesicle associated membrane protein 2)
- VCL (vinculin)
- VIM (vimentin)

Gene set: TRPV1
transient receptor potential cation channel, subfamily V, member 1. Capsaicin, the main pungent ingredient in hot chili peppers, elicits a sensation of burning pain by selectively activating sensory neurons that convey information about noxious stimuli to the central nervous system. The protein encoded by this gene is a receptor for capsaicin and is a non-selective cation channel that is structurally related to members of the TRP family of ion channels. This receptor is also activated by increases in temperature in the noxious range, suggesting that it functions as a transducer of painful thermal stimuli in vivo. Four transcript variants encoding the same protein, but with different 5' UTR sequence, have been described for this gene. [provided by RefSeq, Jul 2008] (NCBI Entrez Gene Database, 7442)
Link: http://www.ncbi.nlm.nih.gov/gene/7442
